Organism: Drosophila melanogaster
Source: Gene Ontology annotations
Aspect: biological process
Evidence codes: IBA biological aspect of ancestor; IDA direct assay; IEA electronic annotation; IGI genetic interaction; IMP mutant phenotype

Genes annotated directly (101):
- AGO1 (Argonaute-1): involved in, IMP PMID:16177138; IMP PMID:30503771
- AGO2 (Argonaute 2): involved in, IMP PMID:25793377
- Atx2 (Ataxin-2): involved in, IMP PMID:21795609
- DCP1 (Decapping protein 1): involved in, IMP PMID:16177138
- DCP2 (Decapping protein 2): involved in, IMP PMID:16177138
- Ge-1 (Ge-1): involved in, IGI with me31B PMID:19029310
- gw (gawky): involved in, IMP PMID:16177138; IMP PMID:16815998; IMP PMID:18345015; IMP PMID:19295135; 5 more
- me31B (maternal expression at 31B): involved in, IGI with Ge-1 PMID:19029310
- mir-1 (mir-1 stem loop): involved in, IDA (has input tutl) PMID:15738385; IDA (has input Delta) PMID:16357195; IDA (has input Delta; part of negative regulation of Notch signaling pathway) PMID:16357195; IDA (has input Nedd4; has input CG18542; has input CG31121; has input Creld; has input Msr-110) PMID:17592038; 4 more
- mir-10 (mir-10 stem loop): involved in, IDA (has input fu; part of negative regulation of smoothened signaling pathway) PMID:35573695; IEA
- mir-1000 (mir-1000 stem loop): involved in, IDA (has input VGlut; part of negative regulation of glutamate secretion, neurotransmission) PMID:25643297
- mir-1010 (mir-1010 stem loop): involved in, IDA (has input nAChRbeta2) PMID:32015391
- mir-1014 (mir-1014 stem loop): involved in, IDA (has input p53) PMID:25017064
- mir-1017 (mir-1017 stem loop): involved in, IMP PMID:38048325; IEA
- mir-10404-1 (mir-10404-1 stem loop): involved in, IDA (has input dap; part of positive regulation of G1/S transition of mitotic cell cycle) PMID:32179474
- mir-10404-2 (mir-10404-2 stem loop): involved in, IDA (has input dap; part of positive regulation of G1/S transition of mitotic cell cycle) PMID:32179474
- mir-10404-3 (mir-10404-3 stem loop): involved in, IDA (has input dap; part of positive regulation of G1/S transition of mitotic cell cycle) PMID:32179474
- mir-10404-4 (mir-10404-4 stem loop): involved in, IDA (has input dap; part of positive regulation of G1/S transition of mitotic cell cycle) PMID:32179474
- mir-10404-5 (mir-10404-5 stem loop): involved in, IDA (has input dap; part of positive regulation of G1/S transition of mitotic cell cycle) PMID:32179474
- mir-11 (mir-11 stem loop): involved in, IDA (has input BobA; has input E(spl)malpha-BFM; has input E(spl)mdelta-HLH; has input E(spl)m4-BFM) PMID:15833912; IDA (has input rpr; has input grim; has input skl) PMID:15989958; IMP PMID:27733364; IEA
- mir-12 (mir-12 stem loop): involved in, IDA (has input rt) PMID:15738385; IDA (has input smo; part of positive regulation of smoothened signaling pathway; has input cos; part of positive regulation of smoothened signaling pathway; has input fu) PMID:18493062; IDA (has input CG10011; part of cellular response to hypoxia) PMID:27223464; IDA (has input cos; part of positive regulation of smoothened signaling pathway; has input fu; part of positive regulation of smoothened signaling pathway) PMID:35573695; 1 more
- mir-124 (mir-124 stem loop): involved in, IDA (has input Gli) PMID:15738385; IDA (has input yrt; has input Ama; has input NTPase; has input Axs; has input repo) PMID:22347817; IDA (has input ana; part of positive regulation of neuroblast proliferation) PMID:22378639; IDA (has input tra; part of male sex differentiation) PMID:23795292; 2 more
- mir-125 (mir-125 stem loop): involved in, IDA (has input Tom; part of positive regulation of Notch signaling pathway) PMID:29361571; IEA
- mir-133 (mir-133 stem loop): involved in, IDA (has input Pde1c) PMID:34335946; IEA
- mir-137 (mir-137 stem loop): involved in, IDA (has input mei-P26) PMID:20400939
- mir-13a (mir-13a stem loop): involved in, IDA (has input rpr; has input grim; has input skl) PMID:15989958; IEA
- mir-13b-1 (mir-13b-1 stem loop): involved in, IDA (has input rpr; has input grim; has input skl) PMID:15989958; IDA (has input nerfin-1) PMID:17714701; IEA
- mir-13b-2 (mir-13b-2 stem loop): involved in, IDA (has input rpr; has input grim; has input skl) PMID:15989958; IDA (has input nerfin-1) PMID:17714701; IEA
- mir-14 (mir-14 stem loop): involved in, IDA (has input EcR; part of negative regulation of ecdysone receptor signaling pathway) PMID:17761811; IDA (has input sug; part of response to starvation) PMID:21159815; IDA (has input hh; part of negative regulation of smoothened signaling pathway) PMID:24931604; IDA PMID:25306920; 2 more
- mir-184 (mir-184 stem loop): involved in, IDA (has input nec; has input CG5704) PMID:17592038; IDA (has input cad; has input Gli; has input Rab32; has input stau; has input Itgbn) PMID:19619497; IDA (has input E2f1) PMID:20671708; IDA (has input Gli; has input Nrx-IV; has input Mcr; has input cora) PMID:26906422; 2 more
- mir-190 (mir-190 stem loop): involved in, IDA (has input Hph) PMID:27223464; IEA
- mir-210 (mir-210 stem loop): involved in, IDA (has input SoxN; has input mnd) PMID:30011269; IDA (has input Dgk) PMID:30670478; IMP (has input Fas2; part of regulation of locomotor rhythm) PMID:31356596; IMP PMID:38742642; 1 more
- mir-219 (mir-219 stem loop): involved in, IDA (has input p53) PMID:25017064; IMP (has input tau) PMID:25574843; IDA (has input Fmr1) PMID:30528775; IEA
- mir-252 (mir-252 stem loop): involved in, IDA (has input Abi; part of negative regulation of G2/M transition of mitotic cell cycle) PMID:29543534; IDA (has input mbt; part of negative regulation of developmental growth) PMID:30582233; IEA
- mir-263b (mir-263b stem loop): involved in, IDA (has input hid; part of negative regulation of apoptotic process) PMID:20563308; IDA (has input Bx; part of positive regulation of locomotor rhythm) PMID:31426557; IEA
- mir-274 (mir-274 stem loop): involved in, IDA (has input sty; part of open tracheal system development; part of response to hypoxia) PMID:31666321; IEA
- mir-275 (mir-275 stem loop): involved in, IDA (has input bam; part of male germ-line stem cell population maintenance) PMID:23154414; IMP PMID:37804878; IEA
- mir-276a (mir-276a stem loop): involved in, IMP (has input Dop1R1; part of olfactory learning; has input zfh2) PMID:23536094; IDA (has input tim; has input NPFR; has input Dop1R1; has input Dop1R2) PMID:33337563; IMP PMID:40072096; IEA
- mir-276b (mir-276b stem loop): involved in, IDA (has input tim; has input NPFR; has input Dop1R1) PMID:33131172; IEA
- mir-277 (mir-277 stem loop): involved in, IDA (has input Drep2; part of positive regulation of neuron apoptotic process) PMID:22570635; IDA (has input mbl; part of negative regulation of muscle organ development) PMID:27805016; IEA
- mir-278 (mir-278 stem loop): involved in, IDA (has input ex; part of energy homeostasis) PMID:16481470; IDA (has input ex) PMID:17592038; IDA (has input dap) PMID:19336466; IEA
- mir-279 (mir-279 stem loop): involved in, IDA (has input SP555) PMID:15738385; IDA (has input nerfin-1) PMID:17714701; IDA (has input Stat92E; part of negative regulation of receptor signaling pathway via JAK-STAT) PMID:21857668; IDA (has input upd1; part of negative regulation of receptor signaling pathway via JAK-STAT) PMID:22305007; 6 more
- mir-282 (mir-282 stem loop): involved in, IDA (has input rut) PMID:23852386; IEA
- mir-283 (mir-283 stem loop): involved in, IDA (has input smo; part of positive regulation of smoothened signaling pathway; has input cos; part of positive regulation of smoothened signaling pathway) PMID:18493062; IDA (has input p53) PMID:25017064; IEA
- mir-284 (mir-284 stem loop): involved in, IMP (has input GluRIIA; has input GluRIIB) PMID:19433455; IEA
- mir-285 (mir-285 stem loop): involved in, IDA (has input mask; part of regulation of establishment of blood-brain barrier) PMID:28265104; IEA
- mir-286 (mir-286 stem loop): involved in, IDA (has input nerfin-1) PMID:17714701; IEA
- mir-287 (mir-287 stem loop): involved in, IDA (has input CRMP) PMID:15738385; IEA
- mir-289 (mir-289 stem loop): involved in, IDA (has input Lar; part of regulation of synaptic assembly at neuromuscular junction) PMID:23844193; IDA (has input CaMKII) PMID:27567686; IEA
- mir-2a-1 (mir-2a-1 stem loop): involved in, IDA (has input grim; has input skl; has input rpr) PMID:14691535; IDA (has input E(spl)malpha-BFM; has input E(spl)mdelta-HLH) PMID:15833912; IDA (has input rpr; has input grim; has input skl) PMID:15989958; IEA
- mir-2a-2 (mir-2a-2 stem loop): involved in, IDA (has input grim; has input skl; has input rpr) PMID:14691535; IDA (has input E(spl)malpha-BFM; has input E(spl)mdelta-HLH) PMID:15833912; IDA (has input rpr; has input grim; has input skl) PMID:15989958; IEA
- mir-2b-1 (mir-2b-1 stem loop): involved in, IDA (has input grim; has input skl; has input rpr) PMID:14691535; IDA (has input skl; has input grim) PMID:15723116; IDA (has input rpr; has input grim; has input skl) PMID:15989958; IEA
- mir-2b-2 (mir-2b-2 stem loop): involved in, IDA (has input grim; has input skl; has input rpr) PMID:14691535; IDA (has input skl; has input grim) PMID:15723116; IDA (has input rpr; has input grim; has input skl) PMID:15989958; IEA
- mir-2c (mir-2c stem loop): involved in, IDA (has input rpr; has input grim; has input skl) PMID:15989958; IEA
- mir-304 (mir-304 stem loop): involved in, IDA (has input mbl; part of negative regulation of muscle organ development) PMID:27805016; IEA
- mir-305 (mir-305 stem loop): involved in, IDA (has input nerfin-1) PMID:17714701; IDA (has input p53) PMID:25017064; IDA (has input Pi3K92E; part of negative regulation of insulin receptor signaling pathway; has input H; part of positive regulation of Notch signaling pathway; has input InR) PMID:25367037; IEA
- mir-306 (mir-306 stem loop): involved in, IDA (has input bam; part of male germ-line stem cell population maintenance) PMID:23154414; IDA (has input ab; part of wing disc development) PMID:31112748; IEA
- mir-307a (mir-307a stem loop): involved in, IDA (has input nerfin-1) PMID:17714701; IDA (has input tara; has input Gk2) PMID:23063653; IEA
- mir-308 (mir-308 stem loop): involved in, IDA (has input grim; has input skl) PMID:15989958; IDA (has input Myc) PMID:23336071; IDA PMID:37358278; IEA
- mir-309 (mir-309 stem loop): involved in, IDA (has input dap) PMID:19336466; IEA
- mir-310 (mir-310 stem loop): involved in, IDA (has input imd) PMID:15738385; IDA (has input Khc-73; part of regulation of synapse structure or activity) PMID:21145002; IDA (has input sha) PMID:23051640; IDA (has input pan; part of negative regulation of canonical Wnt signaling pathway; has input arm; part of negative regulation of canonical Wnt signaling pathway) PMID:23821034; 7 more
- mir-311 (mir-311 stem loop): involved in, IDA (has input Khc-73; part of regulation of synapse structure or activity) PMID:21145002; IDA (has input sha) PMID:23051640; IDA (has input pan; part of negative regulation of canonical Wnt signaling pathway; has input arm; part of negative regulation of canonical Wnt signaling pathway) PMID:23821034; IDA (has input Dg) PMID:25232965; 6 more
- mir-312 (mir-312 stem loop): involved in, IDA (has input CrebA; has input ttk) PMID:15943864; IDA (has input Khc-73; part of regulation of synapse structure or activity) PMID:21145002; IDA (has input sha; has input ck; has input frtz) PMID:23051640; IDA (has input pan; part of negative regulation of canonical Wnt signaling pathway; has input arm; part of negative regulation of canonical Wnt signaling pathway) PMID:23821034; 7 more
- mir-313 (mir-313 stem loop): involved in, IDA (has input Khc-73; part of regulation of synapse structure or activity) PMID:21145002; IDA (has input pan; part of negative regulation of canonical Wnt signaling pathway; has input arm; part of negative regulation of canonical Wnt signaling pathway) PMID:23821034; IDA (has input Dg) PMID:25232965; IDA (has input esg; part of response to nicotine) PMID:26222315; 5 more
- mir-314 (mir-314 stem loop): involved in, IDA (has input Blm; part of negative regulation of double-strand break repair) PMID:26590872; IEA
- mir-315 (mir-315 stem loop): involved in, IDA (has input nerfin-1) PMID:17714701; IDA (has input Axn; part of positive regulation of canonical Wnt signaling pathway; has input Notum; part of positive regulation of canonical Wnt signaling pathway) PMID:17989227; IDA (has input Fmr1; part of positive regulation of synaptic assembly at neuromuscular junction) PMID:32107003; IEA
- mir-317 (mir-317 stem loop): involved in, IDA (has input Dif; part of negative regulation of Toll signaling pathway) PMID:30708026; IEA
- mir-34 (mir-34 stem loop): involved in, IDA (has input Su(z)12) PMID:15738385; IDA (has input Eip74EF) PMID:15943864; IDA (has input nerfin-1) PMID:17714701; IMP (has input Eip74EF) PMID:22343898; 3 more
- mir-375 (mir-375 stem loop): involved in, IDA (has input tim; part of negative regulation of locomotor rhythm) PMID:33078445; IEA
- mir-4 (mir-4 stem loop): involved in, IDA (has input bap) PMID:15723116; IDA (has input Tom; has input E(spl)mdelta-HLH; has input Brd; has input E(spl)mgamma-HLH; has input E(spl)malpha-BFM) PMID:15833912
- mir-5 (mir-5 stem loop): involved in, IDA (has input smo) PMID:23085394; IEA
- mir-6-1 (mir-6-1 stem loop): involved in, IDA (has input skl) PMID:15723116; IDA (has input rpr; has input hid; has input skl) PMID:15989958; IEA
- mir-6-2 (mir-6-2 stem loop): involved in, IDA (has input skl) PMID:15723116; IDA (has input rpr; has input hid; has input skl) PMID:15989958; IEA
- mir-6-3 (mir-6-3 stem loop): involved in, IDA (has input skl) PMID:15723116; IDA (has input rpr; has input hid; has input skl) PMID:15989958; IEA
- mir-7 (mir-7 stem loop): involved in, IDA (has input hry; has input E(spl)m4-BFM; has input E(spl)m3-HLH) PMID:14691535; IDA (has input E(spl)m5-HLH; has input fng) PMID:15738385; IDA (has input E(spl)m3-HLH; has input E(spl)mgamma-HLH; has input Brd; has input E(spl)m4-BFM; has input Tom) PMID:15833912; IDA (has input aop; part of compound eye photoreceptor cell differentiation; part of positive regulation of epidermal growth factor receptor signaling pathway) PMID:16377567; 7 more
- mir-79 (mir-79 stem loop): involved in, IDA (has input bap) PMID:15723116; IDA (has input E(spl)mgamma-HLH; has input E(spl)malpha-BFM; has input E(spl)m4-BFM; has input E(spl)m5-HLH; has input BobA) PMID:15833912; IDA (has input pnt; part of negative regulation of cellular senescence) PMID:34074704; IDA PMID:40561754; 1 more
- mir-8 (mir-8 stem loop): involved in, IMP (has input Cpr56F; has input CG13060; has input CG8420) PMID:17923093; IDA (has input wls; part of negative regulation of Wnt protein secretion; part of negative regulation of canonical Wnt signaling pathway; has input CG32767) PMID:18824696; IMP (has input ena; part of positive regulation of synaptic assembly at neuromuscular junction) PMID:19915559; IDA (has input Lar; part of regulation of synaptic assembly at neuromuscular junction; has input wg; part of regulation of synaptic assembly at neuromuscular junction) PMID:23844193; 6 more
- mir-87 (mir-87 stem loop): involved in, IDA (has input ttk; part of dendrite regeneration) PMID:32764744; IEA
- mir-92a (mir-92a stem loop): involved in, IDA (has input sha; has input ck; has input frtz) PMID:23051640; IDA (has input Dg) PMID:25232965; IDA (has input jigr1; part of neuroblast differentiation) PMID:26000445; IMP PMID:41008637
- mir-92b (mir-92b stem loop): involved in, IDA (has input CrebA; has input ttk) PMID:15943864; IDA (has input Mef2; part of larval somatic muscle development) PMID:22899845; IDA (has input sha; has input ck; has input frtz) PMID:23051640; IDA (has input jigr1; part of neuroblast differentiation) PMID:26000445; 1 more
- mir-932 (mir-932 stem loop): involved in, IDA (has input boi; part of negative regulation of smoothened signaling pathway) PMID:23453925; IDA (has input Nlg2) PMID:26844630; IEA
- mir-956 (mir-956 stem loop): involved in, IDA (has input Sarm; part of regulation of defense response to virus) PMID:27960110
- mir-958 (mir-958 stem loop): involved in, IDA (has input Lar; part of regulation of synaptic assembly at neuromuscular junction) PMID:23844193; IMP (has input Dif; part of negative regulation of Toll signaling pathway; part of negative regulation of innate immune response; has input Tl; part of negative regulation of Toll signaling pathway) PMID:27974298; IDA (has input cbt; part of negative regulation of BMP signaling pathway) PMID:34016750; IDA (has input smo; part of negative regulation of smoothened signaling pathway) PMID:35573695
- mir-959 (mir-959 stem loop): involved in, IDA (has input tub; part of negative regulation of Toll signaling pathway) PMID:33477373
- mir-960 (mir-960 stem loop): involved in, IDA (has input Fmr1) PMID:30528775; IDA (has input tub; part of negative regulation of Toll signaling pathway) PMID:33477373; IDA (has input smo; part of negative regulation of smoothened signaling pathway) PMID:35573695
- mir-961 (mir-961 stem loop): involved in, IDA (has input dl; part of negative regulation of Toll signaling pathway) PMID:33477373
- mir-962 (mir-962 stem loop): involved in, IDA (has input dl; part of negative regulation of Toll signaling pathway; has input Tl; part of negative regulation of Toll signaling pathway) PMID:33477373
- mir-969 (mir-969 stem loop): involved in, IMP (has input Gr47b) PMID:31318925; IEA
- mir-980 (mir-980 stem loop): involved in, IDA (has input Rbfox1) PMID:26876166
- mir-981 (mir-981 stem loop): involved in, IDA (has input DptA; part of negative regulation of peptidoglycan recognition protein signaling pathway; part of negative regulation of biosynthetic process of antibacterial peptides active against Gram-negative bacteria) PMID:28069431; IEA
- mir-996 (mir-996 stem loop): involved in, IDA (has input boss; has input neur; has input rho; has input ru; has input esg) PMID:26042831; IDA (has input elav) PMID:27802174; IDA (has input insb; part of positive regulation of Notch signaling pathway; has input nerfin-1) PMID:29196461; IDA (has input rho; part of negative regulation of epidermal growth factor receptor signaling pathway; has input ru; part of negative regulation of epidermal growth factor receptor signaling pathway; has input boss) PMID:29540498; 1 more
- mir-998 (mir-998 stem loop): involved in, IDA (has input Cbl; part of positive regulation of epidermal growth factor receptor signaling pathway) PMID:25058496; IEA
- mir-9a (mir-9a stem loop): involved in, IDA (has input nerfin-1) PMID:17714701; IDA (has input Bx; part of imaginal disc-derived wing morphogenesis) PMID:19162004; IDA PMID:19944676; IDA (has input sNPF-R; part of regulation of multicellular organism growth) PMID:26138755; 3 more
- mir-9b (mir-9b stem loop): involved in, IDA (has input nerfin-1) PMID:17714701; IDA (has input nerfin-1) PMID:27009120; IEA
- mir-9c (mir-9c stem loop): involved in, IDA (has input nerfin-1) PMID:17714701; IDA (has input pnt; part of negative regulation of cellular senescence) PMID:34074704
- mir-ban (bantam): involved in, IDA PMID:12679032; IDA (has input hid; has input Mad) PMID:15738385; IDA PMID:16503100; IMP PMID:16503100; 6 more
- mir-bft (bereft): involved in, IDA (has input hid; part of negative regulation of apoptotic process) PMID:20563308; IDA (has input Nach; has input ppk28) PMID:28017617; IEA
- mir-iab-4 (mir-iab-4 stem loop): involved in, IMP (has input Ubx) PMID:16357215; IMP (has input Ubx) PMID:18172163
- mir-iab-8 (mir-iab-8 stem loop): involved in, IDA (has input Ubx; has input abd-A) PMID:18172160; IMP (has input Ubx; has input abd-A) PMID:18172163; IEA
- mir-let7 (let-7): involved in, IDA (has input ab) PMID:15943864; IDA (has input Dp) PMID:20671708; IDA (has input cwo; part of regulation of circadian rhythm) PMID:25417916; IEA
- pasha (partner of drosha): involved in, IMP PMID:19047376

Genes annotated directly: involved in, IEA (38):
- asRNA:CR46194 (antisense RNA:CR46194)
- lncRNA:CR31044 (long non-coding RNA::CR31044)
- lncRNA:CR43626 (long non-coding RNA:CR43626)
- lncRNA:CR43651 (long non-coding RNA:CR43651)
- lncRNA:CR43857 (long non-coding RNA:CR43857)
- lncRNA:CR44206 (long non-coding RNA:CR44206)
- lncRNA:CR44504 (long non-coding RNA:CR44504)
- lncRNA:CR45345 (long non-coding RNA:CR45345)
- lncRNA:CR45361 (long non-coding RNA:CR45361)
- lncRNA:CR45916 (long non-coding RNA:CR45916)
- lncRNA:CR45918 (long non-coding RNA:CR45918)
- lncRNA:CR45919 (long non-coding RNA:CR45919)
- lncRNA:CR45920 (long non-coding RNA:CR45920)
- lncRNA:CR46004 (long non-coding RNA:CR46004)
- lncRNA:let7C (let-7 Complex)
- mir-100 (mir-100 stem loop)
- mir-193 (mir-193 stem loop)
- mir-2494 (mir-2494 stem loop)
- mir-280 (mir-280 stem loop)
- mir-281-1 (mir-281-1 stem loop)
- mir-281-2 (mir-281-2 stem loop)
- mir-288 (mir-288 stem loop)
- mir-3 (mir-3 stem loop)
- mir-316 (mir-316 stem loop)
- mir-318 (mir-318 stem loop)
- mir-31a (mir-31a stem loop)
- mir-31b (mir-31b stem loop)
- mir-33 (mir-33 stem loop)
- mir-927 (mir-927 stem loop)
- mir-929 (mir-929 stem loop)
- mir-965 (mir-965 stem loop)
- mir-983-1 (mir-983-1 stem loop)
- mir-983-2 (mir-983-2 stem loop)
- mir-987 (mir-987 stem loop)
- mir-988 (mir-988 stem loop)
- mir-993 (mir-993 stem loop)
- mir-995 (mir-995 stem loop)
- mir-999 (mir-999 stem loop)

Further genes annotated to more specific terms (5):
mir-964 mir-1006 mir-1011 mir-1003 jub

GO term: miRNA-mediated post-transcriptional gene silencing
A post-transcriptional gene silencing pathway in which regulatory microRNAs (miRNAs) elicit silencing of specific target genes. miRNAs are endogenous 21-24 nucleotide small RNAs processed from stem-loop RNA precursors (pre-miRNAs). Once incorporated into a RNA-induced silencing complex (RISC), miRNAs can downregulate protein production by either of two posttranscriptional mechanisms: endonucleolytic cleavage of the RNA (often mRNA) or mRNA translational repression, usually accompanied by poly-A tail shortening and subsequent degradation of the mRNA. miRNAs are present in all the animals and in plants, whereas siRNAs are present in lower animals and in plants.
Identifier: GO:0035195
Synonyms: gene silencing by microRNA; gene silencing by miRNA; microRNA-mediated gene silencing
Parent terms: is a regulatory ncRNA-mediated post-transcriptional gene silencing
Child terms with annotated genes: miRNA-mediated gene silencing by inhibition of translation (18); miRNA-mediated gene silencing by mRNA destabilization (30)
